# negative regulation of receptor recycling (GO:0001920)

Organism: Mus musculus
Source: miEAA, GO Annotations indirect mature

microRNAs (19):
mmu-miR-1187 mmu-miR-1941-5p mmu-miR-19b-3p mmu-miR-223-3p mmu-miR-301b-3p mmu-miR-3090-3p mmu-miR-345-3p mmu-miR-466a-5p mmu-miR-466d-5p mmu-miR-466e-5p mmu-miR-466h-5p mmu-miR-466i-5p mmu-miR-466j mmu-miR-466k mmu-miR-466l-5p mmu-miR-466m-5p mmu-miR-466n-5p mmu-miR-466p-5p mmu-miR-669m-5p
